Organism: Aspergillus nidulans FGSC A4
Source: Gene Ontology annotations
Aspect: molecular function
Evidence codes: IEA electronic annotation

Genes annotated directly (1):
- ANIA_10214 (indolepyruvate decarboxylase family protein): enables, IEA

GO term: 2-hydroxyacyl-CoA lyase activity
Catalysis of the reaction: a 2-hydroxy fatty acyl-CoA = a fatty aldehyde + formyl-CoA. The reaction acts on 2-hydroxy-3-methyl-branched fatty acyl-CoA and 2-hydroxy-long-chain fatty acyl-CoA.
Identifier: GO:0106359
Parent terms: is a aldehyde-lyase activity
